Organism: Bos taurus
Source: Gene Ontology annotations
Aspect: molecular function
Evidence codes: IEA electronic annotation

Genes annotated directly (1):
- RPUSD4 (RNA pseudouridine synthase D4): enables, IEA

GO term: mitochondrial ribosomal large subunit rRNA binding
Binding to a mitochondrial large ribosomal subunit RNA (LSU rRNA).
Identifier: GO:1990400
Synonyms: mitochondrial LSU rRNA binding
Parent terms: is a large ribosomal subunit rRNA binding
